GO term: myeloid dendritic cell differentiation
Species: Macaca mulatta
Database: Gene Ontology annotations
Description: The process in which a monocyte acquires the specialized features of a dendritic cell, an immunocompetent cell of the lymphoid and hemopoietic systems and skin.
Identifier: GO:0043011
Parent terms: is a myeloid dendritic cell activation; is a myeloid leukocyte differentiation; is a dendritic cell differentiation
Aspect: biological process
Evidence codes: IEA electronic annotation

Genes annotated directly: involved in, IEA (9):
BATF, BATF2, BATF3, CAMK4, CSF2, DCSTAMP, DHRS2, IL4, UBD
